Disease: autosomal dominant nonsyndromic deafness 78
Species: Xenopus tropicalis
Database: Alliance of Genome Resources disease annotations
Description: An autosomal dominant nonsyndromic deafness characterized by congenital onset of profound bilateral sensorineural hearing loss affecting all frequencies that has material basis in heterozygous mutation in the carboxy-terminal domain of the SLC12A2 gene on chromosome 5q23.3.
Identifier: DOID:0112159
Synonyms: autosomal dominant deafness 78; DFNA78; HEARING LOSS, AUTOSOMAL DOMINANT 78
Parent terms: is a autosomal dominant nonsyndromic deafness
Evidence codes: IEA electronic annotation

Associated genes (1):
- slc12a2 (solute carrier family 12 member 2): implicated via orthology, IEA based on SLC12A2 (Hsa)
